Organism: Homo sapiens
Source: Harmonizome dataset Pathway Commons Protein-Protein Interactions
Set type: interacting protein
Association: protein-protein associations from low-throughput or high-throughput protein-protein interaction data
Measurement: association by data aggregation

Genes (52):
CALM1, ACTN3, KRT8, TSC2, MYLK2, H2BC5, MYL12A, MYH13, MYL3, MYH9, YWHAE, VASP, CEP250, YWHAG, ACTN2, RPS3, BANK1, ATP5F1A, H1-0, RALY, USP42, MYH7, H2AC13, YWHAQ, H4C6,
NPM1, HNRNPC, H1-2, ACTA2, KRT18, YWHAH, MYH11, MYH2, LMNA, ACTG1, HNRNPA2B1, H1-6, TUBB2A, KRT17, CACNA1S, ANKRD18A, MYH3, TPM1, VIM, H1-3, YWHAZ, TTN, DES, ACTB, H2AX,
PCBD2, CBL

Gene set: TGIF2LY
TGFB-induced factor homeobox 2-like, Y-linked. This gene encodes a member of the TALE/TGIF homeobox family of transcription factors. This gene lies within the male specific region of chromosome Y, in a block of sequence that is thought to be the result of a large X-to-Y transposition. The C-terminus of this protein is divergent from that of its chromosome X homolog (TGIF2LX), suggesting that this protein may act as a regulator of TGIF2LX. [provided by RefSeq, Jul 2008] (NCBI Entrez Gene Database, 90655)
Link: http://www.ncbi.nlm.nih.gov/gene/90655
